microRNA set: ribosome disassembly (GO:0032790)
Species: Homo sapiens
Database: miEAA, GO Annotations indirect mature

microRNAs (249):
hsa-miR-3613-3p, hsa-miR-3169, hsa-miR-6875-3p, hsa-miR-3646, hsa-let-7f-5p, hsa-miR-4259, hsa-miR-6756-5p, hsa-miR-1537-5p, hsa-miR-2054, hsa-miR-4453, hsa-let-7a-5p, hsa-miR-6891-5p, hsa-miR-4725-3p, hsa-miR-3612, hsa-miR-362-3p, hsa-miR-6753-5p, hsa-miR-6079, hsa-miR-1228-3p, hsa-miR-4433a-3p, hsa-miR-3173-3p, hsa-miR-6894-5p, hsa-miR-4722-3p, hsa-miR-4428, hsa-miR-603, hsa-miR-4635,
hsa-miR-4703-3p, hsa-miR-1827, hsa-miR-4685-3p, hsa-miR-3942-5p, hsa-miR-6780b-5p, hsa-miR-4662a-5p, hsa-miR-1976, hsa-miR-888-5p, hsa-miR-6756-3p, hsa-miR-148a-3p, hsa-miR-6801-5p, hsa-miR-4757-5p, hsa-miR-6511a-5p, hsa-miR-6125, hsa-miR-4524b-3p, hsa-miR-6499-3p, hsa-miR-150-5p, hsa-miR-548av-3p, hsa-miR-3187-5p, hsa-miR-4261, hsa-miR-26a-5p, hsa-miR-3187-3p, hsa-miR-6768-3p, hsa-miR-450a-1-3p, hsa-miR-1324,
hsa-miR-7151-3p, hsa-miR-4772-3p, hsa-miR-4715-5p, hsa-miR-7703, hsa-miR-7162-3p, hsa-miR-4779, hsa-miR-6860, hsa-miR-6086, hsa-miR-1224-3p, hsa-miR-363-5p, hsa-miR-98-5p, hsa-miR-4441, hsa-miR-6878-3p, hsa-miR-3122, hsa-miR-498-5p, hsa-miR-4438, hsa-miR-7159-5p, hsa-miR-6783-5p, hsa-miR-4778-3p, hsa-miR-3935, hsa-miR-6512-3p, hsa-miR-6843-3p, hsa-miR-3148, hsa-miR-484, hsa-miR-6813-3p,
hsa-miR-6501-3p, hsa-miR-4287, hsa-miR-95-5p, hsa-miR-665, hsa-miR-16-5p, hsa-miR-4537, hsa-miR-6777-3p, hsa-miR-4726-3p, hsa-miR-6766-5p, hsa-miR-451b, hsa-miR-186-3p, hsa-miR-939-3p, hsa-miR-3115, hsa-miR-4740-3p, hsa-miR-4718, hsa-miR-365b-5p, hsa-miR-4487, hsa-miR-1281, hsa-miR-3928-5p, hsa-miR-3190-5p, hsa-miR-4271, hsa-miR-661, hsa-miR-378a-5p, hsa-miR-15b-5p, hsa-miR-455-3p,
hsa-miR-6890-3p, hsa-miR-6768-5p, hsa-miR-652-3p, hsa-miR-4659b-3p, hsa-miR-329-3p, hsa-miR-377-5p, hsa-miR-3941, hsa-miR-6828-5p, hsa-miR-3679-5p, hsa-miR-365a-5p, hsa-miR-4659a-3p, hsa-miR-558, hsa-miR-548s, hsa-miR-548ao-3p, hsa-miR-425-5p, hsa-miR-25-3p, hsa-miR-4696, hsa-miR-34c-3p, hsa-miR-30a-5p, hsa-miR-3680-5p, hsa-miR-3183, hsa-miR-4700-3p, hsa-miR-4538, hsa-miR-578, hsa-miR-4725-5p,
hsa-miR-612, hsa-miR-6790-3p, hsa-miR-6509-5p, hsa-miR-6727-3p, hsa-miR-766-3p, hsa-miR-6750-3p, hsa-miR-6134, hsa-miR-302b-5p, hsa-miR-7854-3p, hsa-miR-5688, hsa-miR-6849-3p, hsa-miR-6806-3p, hsa-miR-7113-5p, hsa-miR-6741-3p, hsa-miR-10b-5p, hsa-miR-6744-3p, hsa-miR-193b-3p, hsa-miR-4701-5p, hsa-miR-502-3p, hsa-miR-28-3p, hsa-let-7b-5p, hsa-miR-4448, hsa-miR-4999-5p, hsa-miR-548c-3p, hsa-miR-4755-3p,
hsa-miR-6747-3p, hsa-miR-6764-5p, hsa-miR-6745, hsa-miR-1255b-2-3p, hsa-miR-3199, hsa-miR-3160-3p, hsa-miR-4728-3p, hsa-miR-501-3p, hsa-miR-6778-3p, hsa-miR-375-3p, hsa-miR-106b-3p, hsa-miR-4762-5p, hsa-miR-4999-3p, hsa-miR-7113-3p, hsa-miR-331-5p, hsa-miR-4709-3p, hsa-miR-6888-5p, hsa-miR-6778-5p, hsa-miR-607, hsa-miR-6500-3p, hsa-miR-6884-5p, hsa-miR-6769b-3p, hsa-miR-6754-5p, hsa-miR-650, hsa-miR-5587-5p,
hsa-miR-6845-3p, hsa-miR-615-3p, hsa-miR-4454, hsa-miR-6821-3p, hsa-miR-6776-3p, hsa-miR-1185-5p, hsa-miR-3667-5p, hsa-miR-6848-3p, hsa-miR-342-3p, hsa-miR-3065-5p, hsa-miR-508-5p, hsa-miR-6516-5p, hsa-miR-1285-3p, hsa-miR-3145-3p, hsa-miR-526b-5p, hsa-miR-4469, hsa-miR-302d-5p, hsa-miR-377-3p, hsa-miR-211-5p, hsa-miR-3913-5p, hsa-miR-204-5p, hsa-miR-8052, hsa-miR-4768-3p, hsa-miR-2467-3p, hsa-miR-561-3p,
hsa-miR-4252, hsa-miR-4257, hsa-miR-1233-5p, hsa-miR-1304-3p, hsa-miR-7110-3p, hsa-miR-6832-3p, hsa-miR-671-5p, hsa-miR-6840-3p, hsa-miR-5189-5p, hsa-miR-221-3p, hsa-miR-495-3p, hsa-miR-6867-3p, hsa-miR-4756-5p, hsa-miR-6720-5p, hsa-miR-212-5p, hsa-miR-4798-3p, hsa-miR-1307-3p, hsa-miR-4515, hsa-miR-124-3p, hsa-miR-485-5p, hsa-miR-4704-3p, hsa-miR-599, hsa-miR-4270, hsa-miR-8485, hsa-miR-320a-3p,
hsa-miR-548m, hsa-miR-4485-5p, hsa-miR-3161, hsa-miR-190a-3p, hsa-miR-6826-3p, hsa-miR-4723-3p, hsa-miR-1321, hsa-miR-1293, hsa-miR-193a-3p, hsa-miR-877-3p, hsa-miR-4739, hsa-miR-4483, hsa-miR-4638-5p, hsa-miR-4789-3p, hsa-miR-1915-3p, hsa-miR-5186, hsa-miR-3127-3p, hsa-miR-4703-5p, hsa-miR-10a-5p, hsa-miR-4435, hsa-miR-1226-3p, hsa-miR-4529-5p, hsa-miR-4639-3p, hsa-miR-588
